# regulation of skeletal muscle contraction by regulation of release of sequestered calcium ion

Organism: Rattus norvegicus
Source: Gene Ontology annotations
Aspect: biological process
Evidence codes: IBA biological aspect of ancestor; IEA electronic annotation; ISO sequence orthology; ISS sequence or structural similarity

Any process that modulates the frequency, rate or extent of skeletal muscle contraction via the regulation of the release of sequestered calcium ion by sarcoplasmic reticulum into cytosol. The sarcoplasmic reticulum is the endoplasmic reticulum of striated muscle, specialised for the sequestration of calcium ions that are released upon receipt of a signal relayed by the T tubules from the neuromuscular junction.

Genes annotated directly (5):
- Gstm2 (glutathione S-transferase mu 2): involved in, ISO
- Fkbp1a (FKBP prolyl isomerase 1A): involved in, ISO
- Gstm7 (glutathione S-transferase, mu 7): involved in, IEA
- Casq1 (calsequestrin 1): acts upstream of or within, ISO | involved in, ISS; IBA; ISO
- Dmd (dystrophin): involved in, IEA; ISO

Further genes annotated to more specific terms (1):
- Gsto1 (glutathione S-transferase omega 1)

Identifier: GO:0014809
Parent terms: is a regulation of release of sequestered calcium ion into cytosol by sarcoplasmic reticulum; is a regulation of skeletal muscle contraction by calcium ion signaling
Child terms with annotated genes: positive regulation of skeletal muscle contraction by regulation of release of sequestered calcium ion (1)
